Organism: Aspergillus nidulans FGSC A4
Source: Gene Ontology annotations
Aspect: biological process
Evidence codes: IMP mutant phenotype

Genes annotated directly (3):
- ANIA_01545 (protein phosphatase 2A regulatory subunit CDC55): acts upstream of or within, IMP PMID:25280816
- ANIA_06578 (protein osaA): acts upstream of or within, IMP PMID:26359867
- ppoA: acts upstream of or within, IMP PMID:15590815

GO term: positive regulation of asexual sporulation resulting in formation of a cellular spore
Any process that activates, maintains or increases the frequency, rate or extent of the formation of a cellular spore derived from the products of mitosis.
Identifier: GO:0043945
Parent terms: is a regulation of asexual sporulation resulting in formation of a cellular spore; is a positive regulation of sporulation resulting in formation of a cellular spore; is a positive regulation of asexual reproduction
Regulates: positively regulates asexual sporulation resulting in formation of a cellular spore
